GO term: P-type magnesium transporter activity
Species: Drosophila melanogaster
Database: Gene Ontology annotations
Description: Enables the transfer of a solute or solutes from one side of a membrane to the other according to the reaction: ATP + H2O + Mg2+(out) = ADP + phosphate + Mg2+(in).
Identifier: GO:0015444
Synonyms: magnesium importing ATPase activity
Parent terms: is a magnesium ion transmembrane transporter activity; is a P-type ion transporter activity; is a ATPase-coupled monoatomic cation transmembrane transporter activity
Aspect: molecular function
Evidence codes: IBA biological aspect of ancestor

Genes annotated directly (1):
- l(2)k05819 (lethal (2) k05819): enables, IBA
